# NuA4 histone acetyltransferase complex

Organism: Mus musculus
Source: Gene Ontology annotations
Aspect: cellular component
Evidence codes: IBA biological aspect of ancestor; IDA direct assay; IEA electronic annotation; ISO sequence orthology; ISS sequence or structural similarity

A complex having histone acetylase activity on chromatin, as well as ATPase, DNA helicase and structural DNA binding activities. The complex is thought to be involved in double-strand DNA break repair. Subunits of the human complex include HTATIP/TIP60, TRRAP, RUVBL1, BUVBL2, beta-actin and BAF53/ACTL6A. In yeast, the complex has 13 subunits, including the catalytic subunit Esa1 (homologous to human Tip60).

Genes annotated directly (13):
- Morf4l2 (mortality factor 4 like 2): part of, IBA; IEA; ISO
- Mbtd1 (mbt domain containing 1): part of, ISS; IEA; ISO
- Ruvbl1 (RuvB-like AAA ATPase 1): part of, ISS; IEA; ISO
- Mrgbp (MRG/MORF4L binding protein): part of, IBA; IEA; ISO
- Trrap (transformation/transcription domain-associated protein): part of, ISS; ISO
- Vps72 (vacuolar protein sorting 72): part of, IEA; ISO
- Ruvbl2 (RuvB-like AAA ATPase 2): part of, ISS; IEA; ISO
- Dmap1 (DNA methyltransferase 1-associated protein 1): part of, IEA; ISS; IBA; ISO
- Epc1 (enhancer of polycomb homolog 1): part of, IEA; ISS; IBA; ISO
- Epc2 (enhancer of polycomb homolog 2): part of, IEA; IBA; ISO
- Actb (actin, beta): part of, IBA; IEA; ISO
- Ep400 (E1A binding protein p400): part of, IEA; ISS; IBA; ISO
- Kat5 (K(lysine) acetyltransferase 5): part of, IDA PMID:32542325; ISS; IBA; IEA; 1 more

Genes annotated directly: part of, ISS; IBA; IEA; ISO (6):
Ing3, Meaf6, Brd8, Morf4l1, Yeats4, Actl6a

Genes annotated directly: part of, IBA (7):
Actbl2, Acte1, Actg1, Actl6b, Brd8dc, Kat8, Yeats2

Identifier: GO:0035267
Synonyms: TIP60 histone acetylase complex; TIP60 histone acetyltransferase complex
Parent terms: is a H4/H2A histone acetyltransferase complex
